Organism: Homo sapiens
Source: Harmonizome dataset HMDB Metabolites of Enzymes
Set type: metabolite
Association: protein-metabolite associations by manual literature curation
Measurement: association by literature curation

Genes (34):
- LIPA (lipase A, lysosomal acid type)
- APOA4 (apolipoprotein A4)
- MGLL (monoglyceride lipase)
- CEL (carboxyl ester lipase)
- PLB1 (phospholipase B1)
- PNLIPRP2 (pancreatic lipase related protein 2 (gene/pseudogene))
- CD36 (CD36 molecule (CD36 blood group))
- CETP (cholesteryl ester transfer protein)
- LIPE (lipase E, hormone sensitive type)
- APOA5 (apolipoprotein A5)
- CPT2 (carnitine palmitoyltransferase 2)
- PNPLA4 (patatin like domain 4, phospholipase and triacylglycerol lipase)
- SLC27A1 (solute carrier family 27 member 1)
- PNPLA3 (patatin like domain 3, 1-acylglycerol-3-phosphate O-acyltransferase)
- LIPF (lipase F, gastric type)
- CPT1B (carnitine palmitoyltransferase 1B)
- MTTP (microsomal triglyceride transfer protein)
- LIPG (lipase G, endothelial type)
- APOB (apolipoprotein B)
- P4HB (prolyl 4-hydroxylase subunit beta)
- LPL (lipoprotein lipase)
- APOE (apolipoprotein E)
- MOGAT1 (monoacylglycerol O-acyltransferase 1)
- APOC3 (apolipoprotein C3)
- CES1 (carboxylesterase 1)
- PNLIPRP1 (pancreatic lipase related protein 1)
- MOGAT2 (monoacylglycerol O-acyltransferase 2)
- PNLIP (pancreatic lipase)
- MOGAT3 (monoacylglycerol O-acyltransferase 3)
- CPT1A (carnitine palmitoyltransferase 1A)
- DGAT1 (diacylglycerol O-acyltransferase 1)
- DGAT2 (diacylglycerol O-acyltransferase 2)
- LIPC (lipase C, hepatic type)
- APOA1 (apolipoprotein A1)

Set: TG(20:4(5Z,8Z,11Z,14Z)/20:4(8Z,11Z,14Z,17Z)/18:3(9Z,12Z,15Z))
Link: http://www.hmdb.ca/metabolites/HMDB54291
